Organism: Homo sapiens
Source: Enrichr library DGIdb Drug Targets 2024
Set type: protein targets of a drug or compound
Resource: https://dgidb.org/

Genes (19):
- ADORA1 (adenosine A1 receptor)
- ADORA2A (adenosine A2a receptor)
- ADORA2B (adenosine A2b receptor)
- ADORA3 (adenosine A3 receptor)
- EHMT2 (euchromatic histone lysine methyltransferase 2)
- IFNG (interferon gamma)
- IL2RA (interleukin 2 receptor subunit alpha)
- MAPKAPK2 (MAPK activated protein kinase 2)
- MPO (myeloperoxidase)
- NOS1 (nitric oxide synthase 1)
- NOS2 (nitric oxide synthase 2)
- PDE3A (phosphodiesterase 3A)
- PDE3B (phosphodiesterase 3B)
- PDE4A (phosphodiesterase 4A)
- PDE4B (phosphodiesterase 4B)
- PDE4C (phosphodiesterase 4C)
- PDE4D (phosphodiesterase 4D)
- PDE5A (phosphodiesterase 5A)
- PRKAR2B (protein kinase cAMP-dependent type II regulatory subunit beta)

Set: THEOPHYLLINE
